Congenital hypoplasia of femur
Homo sapiens, Enrichr library DisGeNET

Set type: genes associated with a disease
Resource: https://www.disgenet.org

Genes (14):
- AGPS (alkylglycerone phosphate synthase)
- COL11A1 (collagen type XI alpha 1 chain)
- COL11A2 (collagen type XI alpha 2 chain)
- COL2A1 (collagen type II alpha 1 chain)
- FGFR3 (fibroblast growth factor receptor 3)
- FLNB (filamin B)
- GDF5 (growth differentiation factor 5)
- IHH (Indian hedgehog signaling molecule)
- PLOD2 (procollagen-lysine,2-oxoglutarate 5-dioxygenase 2)
- RNU4ATAC (RNA, U4atac small nuclear)
- TAPT1 (transmembrane anterior posterior transformation 1)
- TBX15 (T-box transcription factor 15)
- TBX4 (T-box transcription factor 4)
- ZBTB16 (zinc finger and BTB domain containing 16)
